Gene set: MP_ABNORMAL_KIDNEY_IRON_LEVEL
Species: Mus musculus
Database: MSigDB 2026.2.Mm, Mammalian Phenotype Ontology
Description: anomaly in the amount of iron present in the kidney tissue
Exact source: MP:0008742

Members (14):
Epb41, Hk1, Hjv, Ireb2, Slc40a1, Hyal2, Spta1, Hpx, Add2, Sptb, Hp, Klf1, Slc38a2, Ank1
